Organism: Homo sapiens
Source: Gene Ontology annotations
Aspect: biological process
Evidence codes: IDA direct assay; IEA electronic annotation; ISS sequence or structural similarity

Genes annotated directly (5):
- PLA2G10 (phospholipase A2 group X): involved in, IDA PMID:12359733; IEA
- LPIN1 (lipin 1): involved in, IDA PMID:23426360; IDA PMID:31695197
- PLA2G2D (phospholipase A2 group IID): involved in, ISS; IEA
- PLA2G3 (phospholipase A2 group III): involved in, IDA PMID:28947740
- PLA2G2A (phospholipase A2 group IIA): involved in, IDA PMID:25082876

Further genes annotated to more specific terms (22):
- ABHD4 (abhydrolase domain containing 4, N-acyl phospholipase B)
- ALOX15 (arachidonate 15-lipoxygenase)
- CEPT1 (choline/ethanolamine phosphotransferase 1)
- CHKA (choline kinase alpha)
- CHKB (choline kinase beta)
- ETNK1 (ethanolamine kinase 1)
- ETNK2 (ethanolamine kinase 2)
- NAAA (N-acylethanolamine acid amidase)
- NAPEPLD
- PCYT2 (phosphate cytidylyltransferase 2, ethanolamine)
- PISD (phosphatidylserine decarboxylase)
- PLA2G15 (phospholipase A2 group XV)
- PLA2G4E (phospholipase A2 group IVE)
- PLA2G6 (phospholipase A2 group VI)
- PLAAT1 (phospholipase A and acyltransferase 1)
- PLAAT2 (phospholipase A and acyltransferase 2)
- PLAAT3 (phospholipase A and acyltransferase 3)
- PLAAT4 (phospholipase A and acyltransferase 4)
- PLAAT5 (phospholipase A and acyltransferase 5)
- PLB1 (phospholipase B1)
- PNPLA8 (patatin like domain 8, phospholipase A2)
- SELENOI (selenoprotein I)

GO term: phosphatidylethanolamine metabolic process
The chemical reactions and pathways involving phosphatidylethanolamine, any of a class of glycerophospholipids in which a phosphatidyl group is esterified to the hydroxyl group of ethanolamine. It is a major structural phospholipid in mammalian systems. It tends to be more abundant than phosphatidylcholine in the internal membranes of the cell and is an abundant component of prokaryotic membranes.
Identifier: GO:0046337
Synonyms: phosphatidylethanolamine metabolism
Parent terms: is a glycerophospholipid metabolic process
Child terms with annotated genes: phosphatidylethanolamine biosynthetic process (9); phosphatidylethanolamine catabolic process (4); N-acylphosphatidylethanolamine metabolic process (9)
